SUPT6H (Homo sapiens): relations recorded in curated interaction databases

SUPT6H interacts with AKT1 (BioGRID) [PMID 19299420]; ANAPC7 (BioGRID) [PMID 26344197]; ATF1 (BioGRID) [PMID 35271311]; ATL3 (IntAct/BioGRID) [PMID 26496610]; BAG2 (BioGRID) [PMID 33961781]; BAZ1B (BioGRID) [PMID 31045206]; BCAR1 (BioGRID) [PMID 33001583]; BIRC3 (BioGRID) [PMID 30948266]; BMI1 (BioGRID) [PMID 24457600]; BRCA1 (BioGRID) [PMID 22990118]; BRD4 (BioGRID) [PMID 32416067]; C9orf78 (BioGRID) [PMID 35241646]; CBX5 (IntAct) [PMID 19498464]; CCDC71 (BioGRID) [PMID 33961781]; CCNF (BioGRID) [PMID 36114006]; CDKN1A (BioGRID) [PMID 23443559]; CEP250 (BioGRID) [PMID 23443559]; CEP57 (BioGRID) [PMID 23443559]; CEP76 (BioGRID) [PMID 23443559]; CHD3 (BioGRID) [PMID 28977666]; CHD4 (BioGRID) [PMID 28977666]; CIT (BioGRID) [PMID 31586073]; COIL (BioGRID) [PMID 34079125]; CPSF6 (BioGRID) [PMID 35271311]; CREBBP (BioGRID) [PMID 35831314].
SUPT6H interacts with CSNK2A1 (IntAct/BioGRID) [PMID 22113938]; CTCFL (BioGRID) [PMID 33961781]; CTR9 (IntAct/BioGRID) [PMID 26496610]; CUL7 (BioGRID) [PMID 24711643]; DCAF5 (BioGRID) [PMID 33961781]; DCPS (BioGRID) [PMID 29478914]; DDB2 (IntAct/BioGRID) [PMID 26186194, 28514442]; DDOST (BioGRID) [PMID 35271311]; DDX23 (BioGRID) [PMID 34079125]; DEGS1 (BioGRID) [PMID 26186194]; DHX15 (DIP) [PMID 18562274]; DHX40 (BioGRID) [PMID 34079125]; DNAJB6 (IntAct/BioGRID) [PMID 23414517]; EED (BioGRID) [PMID 24457600]; EEF1D (IntAct) [PMID 20195357]; EGFR (BioGRID) [PMID 22973453]; ELOA (BioGRID) [PMID 33298525]; ELOF1 (BioGRID) [PMID 34108663]; EMD (BioGRID) [PMID 23443559]; EP300 (BioGRID) [PMID 33742100, 35831314]; ERBB2 (IntAct/BioGRID) [PMID 16273093, 22973453]; ERCC3 (DIP) [PMID 18562274]; ERCC6 (BioGRID) [PMID 31722399]; ESR1 (IntAct/BioGRID) [PMID 24441044, 31527615]; ESR2 (IntAct/BioGRID) [PMID 25604459, 29509190].
SUPT6H interacts with EXOSC10 (BioGRID) [PMID 26344197]; EZH2 (BioGRID) [PMID 27634302]; FAM168A (BioGRID) [PMID 33961781]; FBXO32 (BioGRID) [PMID 33462405]; FBXW4 (IntAct/BioGRID) [PMID 28514442]; FOS (IntAct) [PMID 20195357]; FTSJ3 (BioGRID) [PMID 33961781]; FUS (BioGRID) [PMID 35271311]; GAB1 (IntAct/BioGRID) [PMID 24728074]; GMNN (IntAct/BioGRID) [PMID 26496610]; GNB2 (BioGRID) [PMID 33961781]; GPALPP1 (BioGRID) [PMID 35831314]; GPN3 (BioGRID) [PMID 33961781]; GTF2B (DIP) [PMID 18562274]; GTF2F2 (DIP) [PMID 18562274]; GTF2H1 (DIP) [PMID 18562274]; H2AC12 (IntAct/BioGRID) [PMID 30021884]; H2AC4 (BioGRID) [PMID 33961781]; H2AC8 (BioGRID) [PMID 33961781]; H2AX (IntAct/BioGRID) [PMID 28514442, 33961781]; H2BC21 (BioGRID) [PMID 35271311]; H3-3A (BioGRID) [PMID 33961781]; H3-3B (BioGRID) [PMID 33961781]; H3C1 (BioGRID) [PMID 26527279, 33961781]; H3C10 (BioGRID) [PMID 26527279, 33961781].
SUPT6H interacts with H3C11 (BioGRID) [PMID 26527279, 33961781]; H3C12 (BioGRID) [PMID 26527279, 33961781]; H3C2 (BioGRID) [PMID 26527279, 33961781]; H3C3 (BioGRID) [PMID 26527279, 33961781]; H3C4 (BioGRID) [PMID 26527279, 33961781]; H3C6 (BioGRID) [PMID 26527279, 33961781]; H3C7 (BioGRID) [PMID 26527279, 33961781]; H3C8 (BioGRID) [PMID 26527279, 33961781]; H4C1 (BioGRID) [PMID 30804502]; H4C11 (BioGRID) [PMID 30804502]; H4C12 (BioGRID) [PMID 30804502]; H4C13 (BioGRID) [PMID 30804502]; H4C14 (BioGRID) [PMID 30804502]; H4C15 (BioGRID) [PMID 30804502]; H4C16 (BioGRID) [PMID 30804502]; H4C2 (BioGRID) [PMID 30804502]; H4C3 (BioGRID) [PMID 30804502]; H4C4 (BioGRID) [PMID 30804502]; H4C5 (BioGRID) [PMID 30804502]; H4C6 (BioGRID) [PMID 30804502]; H4C8 (BioGRID) [PMID 30804502]; H4C9 (BioGRID) [PMID 30804502]; HAUS2 (BioGRID) [PMID 23443559]; HLA-A (IntAct) [PMID 34591642]; HMGB1 (IntAct/BioGRID) [PMID 29721183].
SUPT6H interacts with HNRNPL (BioGRID) [PMID 28611215]; HSP90B1 (BioGRID) [PMID 19299420]; HSPA1A (BioGRID) [PMID 33961781]; HSPA1B (BioGRID) [PMID 33961781]; HSPA4 (BioGRID) [PMID 35831314]; HSPA5 (IntAct/BioGRID) [PMID 30021884]; HSPA6 (BioGRID) [PMID 33957083]; HSPA7 (BioGRID) [PMID 33961781]; HSPA9 (BioGRID) [PMID 19299420]; HSPD1 (BioGRID) [PMID 19299420]; INTS1 (DIP) [PMID 18562274]; INTS10 (DIP) [PMID 18562274]; INTS12 (DIP) [PMID 18562274]; INTS2 (DIP) [PMID 18562274]; INTS6 (DIP) [PMID 18562274]; IWS1 (BioGRID) [PMID 19141475, 24462114]; KIAA0408 (BioGRID) [PMID 33961781]; KIF20A (BioGRID) [PMID 31586073]; KRTAP13-3 (BioGRID) [PMID 33961781]; LIN28A (IntAct) [PMID 34816099]; LMO2 (IntAct/BioGRID) [PMID 28514442, 33961781]; LRRK2 (IntAct) [PMID 31046837]; MACROH2A1 (BioGRID) [PMID 28242625]; MAU2 (BioGRID) [PMID 31010829]; MCPH1 (BioGRID) [PMID 29150431].
SUPT6H interacts with MDC1 (BioGRID) [PMID 22990118]; MED17 (DIP/BioGRID) [PMID 18562274, 33961781]; MED27 (DIP) [PMID 18562274]; MYC (BioGRID) [PMID 36424410]; MYZAP (BioGRID) [PMID 24981860, 26186194, 28514442, 33961781]; NCL (BioGRID) [PMID 26344197]; NELFA (DIP) [PMID 18562274]; NELFB (DIP) [PMID 18562274]; NELFCD (DIP) [PMID 18562274]; NELFE (DIP) [PMID 18562274]; NFATC2 (BioGRID) [PMID 27637333]; NUP43 (BioGRID) [PMID 37689310]; NUP50 (BioGRID) [PMID 34079125]; NXF1 (BioGRID) [PMID 29395067]; OBSL1 (BioGRID) [PMID 24711643]; OST4 (BioGRID) [PMID 35271311]; PAAF1 (BioGRID) [PMID 22316138]; PARP1 (BioGRID) [PMID 34079125]; PDCD11 (BioGRID) [PMID 26344197]; PFDN2 (IntAct/BioGRID) [PMID 28514442, 33961781]; PFDN4 (BioGRID) [PMID 33961781]; PHRF1 (BioGRID) [PMID 32460013]; PI15 (BioGRID) [PMID 33961781]; PIGF (BioGRID) [PMID 33961781]; PIH1D1 (IntAct/BioGRID) [PMID 26186194, 28514442, 28515276, 33961781].
SUPT6H interacts with PIN1 (BioGRID) [PMID 33961781]; POLR1A (IntAct/BioGRID) [PMID 26496610]; POLR1G (BioGRID) [PMID 34079125]; POLR2A (DIP/BioGRID) [PMID 17234882, 18562274, 19141475, 24462114, 35831314]; POLR2B (DIP/BioGRID) [PMID 18562274, 35271311]; POLR2C (IntAct/DIP/BioGRID) [PMID 18562274, 34079125]; POLR2D (IntAct/BioGRID) [PMID 24981860]; POLR2E (IntAct/DIP/BioGRID) [PMID 18562274, 24981860, 28514442, 35271311]; POLR2F (BioGRID) [PMID 24981860, 33961781, 35271311]; POLR2H (DIP/BioGRID) [PMID 18562274, 35271311]; POLR2J (DIP/BioGRID) [PMID 18562274, 24981860, 33961781]; POLR2K (BioGRID) [PMID 24981860, 35271311]; POLR2L (BioGRID) [PMID 24981860, 33961781]; POLR2M (IntAct/BioGRID) [PMID 24981860, 26186194, 28514442, 33961781]; POLR3E (IntAct/BioGRID) [PMID 26496610]; PPP1CA (IntAct/BioGRID) [PMID 26186194, 28514442]; PPP1CC (BioGRID) [PMID 30344098]; PRKN (BioGRID) [PMID 35509820]; PRMT5 (DIP) [PMID 18562274]; PSMD14 (BioGRID) [PMID 30745168]; PVRIG (IntAct/BioGRID) [PMID 26186194, 28514442, 33961781]; PYCR3 (BioGRID) [PMID 33961781]; PYHIN1 (BioGRID) [PMID 28077445]; RAD18 (BioGRID) [PMID 31076518]; RCHY1 (BioGRID) [PMID 34091597].
SUPT6H interacts with RECQL5 (DIP/BioGRID) [PMID 18562274, 24981860]; RIGI (BioGRID) [PMID 32513696]; RIOK3 (IntAct/BioGRID) [PMID 26496610]; RMND5A (BioGRID) [PMID 29911972]; RNF145 (BioGRID) [PMID 33961781]; RNF20 (BioGRID) [PMID 24441044]; RNF40 (BioGRID) [PMID 24441044]; RNGTT (BioGRID) [PMID 29395067]; RNPS1 (BioGRID) [PMID 33961781]; RPAP2 (BioGRID) [PMID 24981860]; RPAP3 (BioGRID) [PMID 33961781]; RPL31 (BioGRID) [PMID 34079125]; RPRD1A (IntAct/BioGRID) [PMID 24981860]; RPRD1B (IntAct/BioGRID) [PMID 26186194, 28514442, 33961781]; RPRD2 (BioGRID) [PMID 24981860]; RUVBL1 (BioGRID) [PMID 33961781]; RUVBL2 (BioGRID) [PMID 33961781]; S100A10 (BioGRID) [PMID 23415230]; S100P (BioGRID) [PMID 33961781]; SCAF1 (BioGRID) [PMID 24981860]; SCAF4 (BioGRID) [PMID 24981860]; SGO1 (IntAct/BioGRID) [PMID 26496610]; SIRPA (BioGRID) [PMID 19299420]; SIRT6 (BioGRID) [PMID 34244565]; SIRT7 (BioGRID) [PMID 22586326].
SUPT6H interacts with SKAP1 (IntAct/BioGRID) [PMID 26186194, 28514442]; SLC35G1 (BioGRID) [PMID 33961781]; SLC39A1 (BioGRID) [PMID 26186194]; SLU7 (BioGRID) [PMID 33961781]; SLX4 (BioGRID) [PMID 37071664]; SMAD2 (IntAct) [PMID 20195357]; SNRNP40 (BioGRID) [PMID 37689310]; SNRPA (BioGRID) [PMID 35271311]; SNRPB (BioGRID) [PMID 35271311]; SNRPC (BioGRID) [PMID 35271311]; SNRPF (BioGRID) [PMID 35271311]; SRP19 (BioGRID) [PMID 35831314]; SRP9 (BioGRID) [PMID 35271311]; SRPK2 (BioGRID) [PMID 33961781]; SSRP1 (IntAct/BioGRID) [PMID 28514442, 35271311]; STIP1 (BioGRID) [PMID 33239621]; STK11 (BioGRID) [PMID 33961781]; STRAP (IntAct/BioGRID) [PMID 28514442]; STT3B (BioGRID) [PMID 35271311]; SUPT16H (BioGRID) [PMID 35831314]; SUPT4H1 (BioGRID) [PMID 26344197]; SUPT5H (IntAct/DIP/BioGRID) [PMID 18562274, 26344197, 26496610, 29395067, 35271311]; SUV39H1 (BioGRID) [PMID 36129980]; TBC1D22A (IntAct/BioGRID) [PMID 26186194, 28514442, 33961781]; TCEA1 (DIP/BioGRID) [PMID 17643375, 18562274].
SUPT6H interacts with TERF2IP (BioGRID) [PMID 34079125]; TMA16 (IntAct/BioGRID) [PMID 28514442]; TMPO (IntAct/BioGRID) [PMID 26496610]; TOP1 (BioGRID) [PMID 35271311]; TP53 (BioGRID) [PMID 23443559]; TRIM24 (BioGRID) [PMID 30479348]; TRIM25 (BioGRID) [PMID 29117863]; TRIM67 (BioGRID) [PMID 36215168]; TSC2 (BioGRID) [PMID 19299420]; TTC29 (IntAct/BioGRID) [PMID 26186194, 28514442, 33961781]; TUBG1 (BioGRID) [PMID 23443559]; TUBGCP3 (BioGRID) [PMID 23443559]; URI1 (BioGRID) [PMID 27780869]; USP1 (BioGRID) [PMID 36352191]; UXT (IntAct/BioGRID) [PMID 28514442, 33961781]; VBP1 (IntAct/BioGRID) [PMID 28514442, 33961781]; VCP (BioGRID) [PMID 23443559]; VIRMA (BioGRID) [PMID 29507755]; WDR48 (IntAct/BioGRID) [PMID 19615732]; WSB2 (IntAct/BioGRID) [PMID 28514442]; WWP2 (BioGRID) [PMID 31048545, 33961781]; YWHAZ (IntAct) [PMID 15161933]; ZBTB44 (BioGRID) [PMID 33961781]; ZNF330 (BioGRID) [PMID 34079125]; ZRANB1 (BioGRID) [PMID 33853758, 35944360].
SUPT6H is in a complex with CCNT1 (CORUM) [PMID 15546612]; CDK7 (CORUM) [PMID 15546612]; CDK8 (CORUM) [PMID 15546612]; CDK9 (CORUM) [PMID 15546612]; CREBBP (CORUM) [PMID 15546612]; EP300 (CORUM) [PMID 15546612]; INPP5K (CORUM) [PMID 15546612]; MAML1 (CORUM) [PMID 15546612]; MED1 (CORUM) [PMID 15546612]; NOTCH1 (CORUM) [PMID 15546612]; POLR2A (CORUM) [PMID 15546612]; RBPJ (CORUM) [PMID 15546612]; SUPT16H (CORUM) [PMID 15546612].